Organism: Homo sapiens
Source: Enrichr library Rare Diseases GeneRIF Gene Lists
Set type: genes associated with a disease
Resource: https://www.ncbi.nlm.nih.gov/gene/about-generif

Genes (19):
CUL3, DICER1, EPAS1, FH, FTH1, FTL, HIF1A, LDHA, MED12, NFE2L2, PRKAB1, PTEN, RGS7, SDHA, SDHB, SDHC, SDHD, SIRT1, TP53

Set: Leiomyomatosis and renal cell cancer hereditary
